Gene set: Human enteric coronavirus strain 4408 nucleocapsid protein
Species: Homo sapiens
Database: Enrichr library Virus-Host PPI P-HIPSTer 2020
Set type: human proteins that interact, or are predicted to interact, with a virus or viral protein
Resource: http://phipster.org/

Genes (18):
- APP (amyloid beta precursor protein)
- ATM (ATM serine/threonine kinase)
- CDK2 (cyclin dependent kinase 2)
- CSNK2A1 (casein kinase 2 alpha 1)
- GRB2 (growth factor receptor bound protein 2)
- GSK3B (glycogen synthase kinase 3 beta)
- SFN (stratifin)
- SRC (SRC proto-oncogene, non-receptor tyrosine kinase)
- STAT1 (signal transducer and activator of transcription 1)
- STAT3 (signal transducer and activator of transcription 3)
- TRIB3 (tribbles pseudokinase 3)
- VCAM1 (vascular cell adhesion molecule 1)
- YWHAB (tyrosine 3-monooxygenase/tryptophan 5-monooxygenase activation protein beta)
- YWHAE (tyrosine 3-monooxygenase/tryptophan 5-monooxygenase activation protein epsilon)
- YWHAG (tyrosine 3-monooxygenase/tryptophan 5-monooxygenase activation protein gamma)
- YWHAH (tyrosine 3-monooxygenase/tryptophan 5-monooxygenase activation protein eta)
- YWHAQ (tyrosine 3-monooxygenase/tryptophan 5-monooxygenase activation protein theta)
- YWHAZ (tyrosine 3-monooxygenase/tryptophan 5-monooxygenase activation protein zeta)
